# acidic amino acid transmembrane transporter activity (GO:0015172)

Organism: Caenorhabditis elegans
Source: WormEnrichr library Coexpression Predicted GO Molecular Function 2018
Set type: genes predicted for the term from their co-expression with genes already linked to it

Genes (136):
- eppl-1 (Ethanolamine-phosphate phospho-lyase homolog 1)
- saeg-1 (Suppressor of activated egl-4 protein 1)
- C18B2.5 (G domain-containing protein)
- Y32F6B.1 (Solute carrier organic anion transporter family member)
- AC3.5 (Aminopeptidase;Aminopeptidase-like protein AC3.5)
- vha-11 (V-type proton ATPase subunit C)
- eat-17 (Rab GTPase-activating protein eat-17)
- prdh-1 (Proline dehydrogenase 1, mitochondrial)
- Y70G10A.3 (Solute carrier organic anion transporter family member)
- sulp-7 (SLC26A/SulP transporter domain-containing protein;STAS domain-containing protein)
- tbc-14 (TBC1 domain family member 15)
- elo-3 (Putative fatty acid elongase 3)
- gcp-2.1 (Glutamate carboxypeptidase 2 homolog)
- gon-1 (A disintegrin and metalloproteinase with thrombospondin motifs gon-1;Peptidase M12B domain-containing protein)
- aqp-7 (Aquaporin-9)
- F21D12.3 (Amino acid transporter transmembrane domain-containing protein)
- exc-15 (NADP-dependent oxidoreductase domain-containing protein)
- avr-15 (Ig-like domain-containing protein;Neurotransmitter-gated ion-channel transmembrane domain-containing protein)
- dlk-1 (Mitogen-activated protein kinase kinase kinase dlk-1)
- msi-1 (RNA-binding protein Musashi homolog 1)
- nkb-3 (Sodium/potassium-transporting ATPase subunit beta;putative sodium/potassium-transporting ATPase subunit beta-3)
- B0303.11 (Solute carrier family 12 protein B0303.11)
- dnbp-1 (SH3 domain-containing GRB2-like protein;SH3 domain-containing protein)
- lgc-50 (Ligand-gated ion channel 50)
- tpi-1 (Triosephosphate isomerase)
- mca-2 (Calcium-transporting ATPase)
- vha-6 (V-type proton ATPase 116 kDa subunit a 3)
- mct-3 (Major facilitator superfamily (MFS) profile domain-containing protein)
- spl-3 (sphinganine-1-phosphate aldolase)
- zmp-3 (Matrix metalloproteinase-C)
- ipgm-1 (2,3-bisphosphoglycerate-independent phosphoglycerate mutase)
- F56F10.1 (Putative serine protease F56F10.1)
- klp-4 (Kinesin motor domain-containing protein)
- vha-16 (V-type proton ATPase subunit)
- lin-18 (Inactive tyrosine-protein kinase RYK)
- tub-2 (Tubby C-terminal domain-containing protein)
- csq-1 (Calsequestrin)
- C04E12.4 (PAW domain-containing protein)
- pbo-4 (Na(+)/H(+) exchanger protein 7)
- alh-3 (10-formyltetrahydrofolate dehydrogenase)
- lev-11 (Levamisole resistant protein 11;Tropomyosin;Tropomyosin isoforms a/b/d/f;Tropomyosin isoforms c/e)
- pgp-10 (P-GlycoProtein related)
- tpa-1 (Protein kinase C-like 1)
- inx-16 (Innexin-16)
- glt-1 (Excitatory amino acid transporter)
- cpz-2 (cathepsin X)
- hif-1 (Hypoxia-inducible factor 1;PAS domain-containing protein)
- gst-36 (putative glutathione S-transferase gst-36)
- Y47G6A.5 (Tyrosine-protein kinase)
- pck-1 (Phosphoenolpyruvate carboxykinase)
- asb-2 (ATP synthase F(0) complex subunit B2, mitochondrial)
- tom-1 (Lethal giant larvae homologue 2 domain-containing protein;V-SNARE coiled-coil homology domain-containing protein)
- asp-5 (Peptidase A1 domain-containing protein)
- alh-6 (Aldehyde dehydrogenase domain-containing protein;L-glutamate gamma-semialdehyde dehydrogenase)
- ketn-1 (Kettin homolog)
- abt-4 (ABC transporter domain-containing protein)
- F35C8.5 (Cholesterol 25-hydroxylase-like protein)
- ctsa-3.1 (Serine carboxypeptidase ctsa-3.1)
- tax-6 (Serine/threonine-protein phosphatase 2B catalytic subunit)
- trak-1 (HAP1 N-terminal domain-containing protein)
- gta-1 (putative 4-aminobutyrate aminotransferase, mitochondrial)
- Y92H12A.2 (E3 ubiquitin-protein ligase;HECT-type E3 ubiquitin transferase)
- nhx-8 (Sodium/hydrogen exchanger)
- azin-1 (AntiZyme INhibitor;Antizyme inhibitor 1;BRCA1)
- tps-1 (Alpha,alpha-trehalose-phosphate synthase)
- ace-2 (Carboxylic ester hydrolase)
- gcst-1 (Aminomethyltransferase)
- haf-4 (ABC-type antigen peptide transporter)
- K02F3.2 (putative calcium-binding mitochondrial carrier K02F3.2)
- mxl-3 (Protein mxl-3)
- aat-5 (Amino Acid Transporter)
- dhcr-24 (Delta(24)-sterol reductase;Delta(24)-sterol reductase homolog dhcr-24)
- aldo-1 (Fructose-bisphosphate aldolase 1)
- C31H5.6 (BAAT/Acyl-CoA thioester hydrolase C-terminal domain-containing protein;BAAT/acyl-CoA thioester hydrolase protein)
- pcp-1 (Putative serine protease pcp-1)
- nep-2 (Neprilysin-2)
- plc-1 (1-phosphatidylinositol 4,5-bisphosphate phosphodiesterase epsilon-1;Phosphoinositide phospholipase C)
- nhx-4 (Sodium/hydrogen exchanger)
- mgl-2 (G-protein coupled receptors family 3 profile domain-containing protein)
- itr-1 (Inositol 1,4,5-trisphosphate receptor itr-1)
- sma-10 (Leucine-rich repeats and immunoglobulin-like domains protein sma-10)
- zipt-2.1 (Zinc transporter ZIP3)
- tat-2 (Phospholipid-transporting ATPase)
- pde-4 (Phosphodiesterase;putative 3',5'-cyclic-AMP phosphodiesterase pde-4)
- F22E12.1 (BPTI/Kunitz inhibitor domain-containing protein)
- R08F11.1 (Glycosyl-hydrolase family 116 catalytic region domain-containing protein;Non-lysosomal glucosylceramidase)
- cpna-1 (Copine family protein 1)
- tdo-2 (Tryptophan 2,3-dioxygenase)
- mrp-1 (ABC-type glutathione-S-conjugate transporter)
- gem-1 (MFS domain-containing protein)
- eat-6 (Sodium/potassium-transporting ATPase subunit alpha)
- pde-6 (Phosphodiesterase;putative 3',5'-cyclic phosphodiesterase pde-6)
- pept-3 (Peptide transporter 3)
- camt-1 (Calmodulin-binding transcription activator homolog 1)
- dapk-1 (Death-associated protein kinase dapk-1;non-specific serine/threonine protein kinase)
- fshr-1 (G-protein coupled receptors family 1 profile domain-containing protein)
- kcc-1 (K+/Cl-Cotransporter;Solute carrier family 12 member 6)
- kcc-2 (K+/Cl-Cotransporter)
- fard-1 (Fatty acyl-CoA reductase)
- best-14 (Bestrophin homolog 14)
- vha-5 (V-type proton ATPase 116 kDa subunit a 2)
- daf-12 (Nuclear hormone receptor HR3;Nuclear hormone receptor family member daf-12)
- mop-25.1 (Mo25 family protein)
- Y16B4A.2 (Carboxypeptidase)
- got-1.2 (Aspartate aminotransferase, cytoplasmic)
- apy-1 (Apyrase apy-1)
- clp-1 (Calpain clp-1)
- pgp-3 (Multidrug resistance protein pgp-3)
- ctsa-2 (Carboxypeptidase)
- spl-1 (Sphingosine-1-phosphate lyase)
- ges-1 (Gut esterase 1)
- gba-1 (Putative glucosylceramidase 1)
- slo-2 (RCK N-terminal domain-containing protein)
- mca-3 (Calcium-transporting ATPase)
- mct-4 (MFS domain-containing protein;Major facilitator superfamily (MFS) profile domain-containing protein)
- hmit-1.3 (Proton myo-inositol cotransporter hmit-1.3)
- ads-1 (Alkyldihydroxyacetonephosphate synthase)
- pcp-3 (Peptidase S28)
- pmt-1 (Phosphoethanolamine N-methyltransferase 1)
- cest-26 (Carboxylic ester hydrolase)
- C14H10.3 (Pyridoxal-dependent decarboxylase domain-containing protein 1)
- tnt-2 (Troponin T)
- zyx-1 (Zyxin)
- nkb-1 (Sodium/potassium-transporting ATPase subunit beta-1)
- mbl-1 (Muscleblind-like protein)
- bli-3 (Dual oxidase 1)
- Y32F6A.4 (Amino acid transporter transmembrane domain-containing protein)
- C38H2.2 (Glycoprotein-N-acetylgalactosamine 3-beta-galactosyltransferase 1)
- sdha-1 (Succinate dehydrogenase)
- tps-2 (Alpha,alpha-trehalose-phosphate synthase;Trehalose-6-phosphate phosphatase C-terminal domain-containing protein)
- acox-1.4 (Acyl-coenzyme A oxidase acox-1.4)
- haf-9 (ABC-type antigen peptide transporter)
- bar-1 (Beta-catenin/armadillo-related protein 1)
- bcat-1 (Branched-chain-amino-acid aminotransferase, cytosolic)
- R07E3.1 (Papain family cysteine protease;Pept_C1 domain-containing protein)
- kin-2 (cAMP-dependent protein kinase regulatory subunit)
